Organism: Rattus norvegicus
Source: Rat Genome Database disease ontology annotations
Evidence codes: ISO sequence orthology

Genes annotated directly (1):
- Twist1 (twist family bHLH transcription factor 1): ISO from OMIM; ISO from ClinVar PMID:10749989

Disease: Sweeney-Cox syndrome
A syndrome that is characterized by striking facial dysostosis, including hypertelorism, deficiencies of the eyelids and facial bones, cleft palate/velopharyngeal insufficiency, and low-set cupped ears and has material basis in heterozygous mutation in the TWIST1 gene on chromosome 7p21.
Identifier: DOID:0080538
Synonyms: SWCOS
Parent terms: is a autosomal dominant disease; is a syndrome; is a Craniofacial Abnormalities
